Organism: Mus musculus
Source: miEAA, GO Annotations indirect mature

microRNAs (8):
- mmu-miR-129-5p
- mmu-miR-345-3p
- mmu-miR-1192
- mmu-miR-96-3p
- mmu-miR-495-3p
- mmu-miR-450a-5p
- mmu-miR-3473c
- mmu-miR-669d-5p

microRNA set: negative regulation of respiratory burst involved in inflammatory response (GO:0060266)
